# Stem cells, Small intestine

Organism: Homo sapiens
Source: singleCellBase
Tissue: Small intestine

Markers, PMID 30526881 (1):
- XK (X-linked Kx blood group antigen, Kell and VPS13A binding protein)

Papers: Human Intestinal Organoids Maintain Self-Renewal Capacity and Cellular Diversity in Niche-Inspired Culture Condition
